# Niemann-Pick disease type A

Organism: Drosophila melanogaster
Source: Alliance of Genome Resources disease annotations
Evidence codes: IEA electronic annotation

A Niemann-Pick disease characterized by onset in infancy and involvement of neurological tissues that has material basis in an autosomal recessive mutation of the SMPD1 gene on chromosome 11p15.4.

Associated genes (1):
- CG3376 (uncharacterized protein): implicated via orthology, IEA based on SMPD1 (Hsa)

Identifier: DOID:0070111
Synonyms: acid sphingomyelinase deficiency, neurovisceral type; classical Niemann Pick disease; neuronal cholesterol lipidoses; neuronal cholesterol lipidosis; Niemann Pick's disease type A; Niemann Pick disease, acute neuronopathic form
Parent terms: is a Niemann-Pick disease
